Organism: Homo sapiens
Source: Harmonizome dataset DisGeNET Gene-Phenotype Associations
Set type: phenotype
Association: gene-phenotype associations curated from genetic association studies
Measurement: genetic association by data aggregation from genome-wide association and other genetic association studies

Genes (64):
- IL15 (interleukin 15)
- HRAS (HRas proto-oncogene, GTPase)
- TERT (telomerase reverse transcriptase)
- DBH (dopamine beta-hydroxylase)
- CD19 (CD19 molecule)
- BCL2 (BCL2 apoptosis regulator)
- NANOG (Nanog homeobox)
- CDKN1B (cyclin dependent kinase inhibitor 1B)
- KRAS (KRas proto-oncogene, GTPase)
- CD27 (CD27 molecule)
- IGH (immunoglobulin heavy locus)
- BCL3 (BCL3 transcription coactivator)
- TRRAP (transformation/transcription domain associated protein)
- KRT20 (keratin 20)
- DKC1 (dyskerin pseudouridine synthase 1)
- RB1 (RB transcriptional corepressor 1)
- CD79B (CD79b molecule)
- ITGAL (integrin subunit alpha L)
- ATM (ATM serine/threonine kinase)
- CD34 (CD34 molecule)
- HIP1R (huntingtin interacting protein 1 related)
- P2RX7 (purinergic receptor P2X 7)
- CXCL12 (C-X-C motif chemokine ligand 12)
- ISG20 (interferon stimulated exonuclease gene 20)
- CCND1 (cyclin D1)
- LOC102724971 (putative V-set and immunoglobulin domain-containing-like protein IGHV4OR15-8)
- SF3B1 (splicing factor 3b subunit 1)
- IGF1R (insulin like growth factor 1 receptor)
- ITGA4 (integrin subunit alpha 4)
- FCER2 (Fc epsilon receptor II)
- B2M (beta-2-microglobulin)
- MDM2 (MDM2 proto-oncogene)
- FAS (Fas cell surface death receptor)
- GATA1 (GATA binding protein 1)
- FANCB (FA complementation group B)
- MS4A1 (membrane spanning 4-domains A1)
- IL2RA (interleukin 2 receptor subunit alpha)
- ATF5 (activating transcription factor 5)
- BTK (Bruton tyrosine kinase)
- PTCH1 (patched 1)
- ITGB2 (integrin subunit beta 2)
- POU5F1 (POU class 5 homeobox 1)
- ZAP70 (zeta chain of T cell receptor associated protein kinase 70)
- BIRC3 (baculoviral IAP repeat containing 3)
- GLI1 (GLI family zinc finger 1)
- NOTCH1 (notch receptor 1)
- PLSCR4 (phospholipid scramblase 4)
- LOC102723407 (immunoglobulin heavy variable 4-38-2-like)
- MYD88 (MYD88 innate immune signal transduction adaptor)
- CCL21 (C-C motif chemokine ligand 21)
- LPL (lipoprotein lipase)
- CLEC12A (C-type lectin domain family 12 member A)
- PTPRC (protein tyrosine phosphatase receptor type C)
- HSP90B1 (heat shock protein 90 beta family member 1)
- IRF4 (interferon regulatory factor 4)
- COLEC10 (collectin subfamily member 10)
- SPN (sialophorin)
- CD38 (CD38 molecule)
- SLC35B2 (solute carrier family 35 member B2)
- ARHGAP20 (Rho GTPase activating protein 20)
- CCND2 (cyclin D2)
- SNRPN (small nuclear ribonucleoprotein polypeptide N)
- CD22 (CD22 molecule)
- TP53 (tumor protein p53)

Gene set: Trisomy 12
Link: https://www.disgenet.org/browser/0/1/0/C0432408
